Organism: Mus musculus
Source: MSigDB 2026.2.Mm, Mammalian Phenotype Ontology

Members (1084):
1600014C10Rik 1700067K01Rik 4933434E20Rik Abcb1a Abi2 Abl2 Ache Actn4 Actr5 Adam10 Adamts3 Adcy1 Adcy3 Adgra2 Adgrb1 Adgrg1 Adh7 Aff3 Aga Ago2 Agpat1 Agt Agtpbp1 Agtr1a Agtr2
Ak7 Ak8 Akap13 Akt3 Aldh2 Alg10 Alg13 Alg3 Alx1 Ambra1 Anapc15 Ank2 Ankmy2 Anxa1 Ap3b1 Ap3m2 Ap4e1 Ap5z1 Apaf1 Apc Apc2 Aph1a Apoe App Aqp4
Arb2a Arfgef1 Arfgef2 Arhgap11a Arhgap33 Arhgap35 Arhgap5 Arhgef9 Arid1a Arid1b Arl2bp Arl6 Arnt Arnt2 Arsg Arx Ascl1 Asns Aspa Aspm Atat1 Atcay Atg5 Atp11a Atp1a2
Atp1a3 Atp1b1 Atp1b2 Atp1b3 Atp2b2 Atp6v0a1 Atp6v1b2 Atp7a Atp7b Atr Atrn Atxn1l Atxn2l Avp Axin1 B2m B4galt1 B4galt2 B9d1 B9d2 Bad Bag6 Basp1 Bbip1 Bbox1
Bbs1 Bbs2 Bbs4 Bbs5 Bbs7 Bcan Bcl2l11 Bcor Bdnf Bex3 Bhlhe22 Bicd2 Bid Bloc1s2 Bmi1 Bmp4 Bola2 Braf Brd2 Brinp1 Btg1 C1qa C3 Cab39 Cables1
Cacna1c Cacna2d2 Cacnb4 Cacng2 Cacng8 Cadm1 Caln1 Camk2a Camsap1 Camsap3 Canx Capza2 Car1 Carm1 Casp3 Casp6 Casp9 Cav1 Cbarp Ccdc39 Ccdc65 Ccdc85c Ccdc88a Cckar Ccnf
Ccno Ccser2 Cd247 Cd40lg Cd81 Cdh2 Cdk4 Cdk5 Cdk5r1 Cdk5rap2 Cdkn1b Cdkn2c Cdon Cecr2 Celsr2 Celsr3 Cenpa Cep135 Cep290 Cep55 Cep63 Cers2 Cers6 Cert1 Cetn2
Cfap43 Cfap54 Cga Cgn Chchd1 Chd7 Chl1 Chmp1a Chmp2b Chn1 Chn2 Chrm1 Chrna7 Chrnb2 Chtop Cir1 Cit Ckb Clcn2 Clcn3 Clcn7 Clip2 Cln3 Clock Clp1
Clptm1 Clstn3 Clxn Cmip Cnbp Cnga2 Cnga3 Cnr1 Cntn6 Cntnap2 Cntnap4 Col18a1 Col2a1 Col4a1 Col4a2 Copb2 Coq6 Coro1c Cpap Cpe Cpeb3 Cplx2 Cr1l Crebbp Creld1
Cripto Crkl Crmp1 Crtac1 Csf1 Csf1r Csk Csmd3 Csnk2a1 Cspg4 Cst3 Ctbp2 Ctnna2 Ctnnb1 Ctnnbip1 Ctsd Ctu1 Cul3 Cux2 Cxcr4 Cycs Cyp11b1 Dab1 Dag1 Dbn1
Dcc Dclk1 Dclk3 Dcx Ddr2 Ddx3x Dennd1a Det1 Dffa Dgcr8 Dgkb Dhcr7 Dhx35 Disc1 Disp1 Dkk1 Dlc1 Dlg3 Dlg4 Dlg5 Dlgap3 Dlx2 Dlx5 Dmd Dmrt3
Dmrta2 Dmxl2 Dnaaf2 Dnaaf3 Dnah5 Dnajc30 Dnmt3a Doc2a Dock3 Dpcd Dpysl4 Draxin Drd1 Drd2 Dscam Duox2 Dync1h1 Dync2i1 Dync2i2 Dync2li1 Dyrk1a E2f5 Ebf1 Ebf2 Ebf3
Echs1 Eef1d Efcab3 Efhc1 Efna2 Efna3 Efnb1 Egfr Egr1 Ehbp1 Ehmt1 Eid1 Eif2b5 Eif4ebp2 Eif4h Elp1 Elp2 Emg1 Eml1 Emsy Emx1 Emx2 Enah Enpp2 Epg5
Epha4 Ephb1 Ephb2 Epm2a Erbb3 Erf Esr1 Esr2 F3 Faah Fabp7 Faf2 Fbxo45 Fes Fezf1 Fezf2 Fgf10 Fgf13 Fgf2 Fgf8 Fgfr2 Fgfrl1 Fhod3 Filip1 Fkbp8
Fkrp Fmr1 Folh1 Folr1 Foxb1 Foxc1 Foxd1 Foxg1 Foxj1 Frs2 Fscn1 Fshr Fubp1 Fus Fuz Fyn Fzd3 Fzd9 Gabbr2 Gabra5 Gabrb3 Gal Galc Gap43 Gas2l2
Gatad2b Gba1 Gbx2 Gclm Gdf7 Gdi1 Gdpd3 Gfap Gh Ghr Ghrh Ghrhr Gli3 Glmn Gm2a Gm30731 Gm42742 Gmnc Gmppa Gnb1 Gnb1l Gng8 Gnpat Gnptab Got2
Gpr101 Gpr37 Gpr6 Gprin3 Gpt2 Grhl2 Gria2 Grin2b Grn Gsx1 Gsx2 Gt(ROSA)26Sor Gucy2d Gxylt1 H13 Hacd2 Hand1 Hap1 Hcar1 Hcfc1 Hcn4 Hdac2 Hdc Hes1 Hesx1
Hfe Hgsnat Hhat Hhex Hibch Hipk2 Hira Hivep2 Hmx3 Hnrnpa3 Hoatz Hpca Hprt1 Hsd11b1 Hsd17b2 Hsd17b3 Hsd17b7 Hsf1 Hsf2 Hspa5 Hspg2 Htra2 Htt Hydin Hyou1
Id2 Id4 Ift172 Ift43 Ift52 Ift88 Igf1 Igf2bp1 Igsf1 Il33 Il6 Il6st Immt Inpp4a Inpp5e Insm1 Insyn1 Ints15 Intu Ipo9 Iqsec2 Ireb2 Irs2 Isl1 Islr2
Itga6 Itpr3 Itsn1 Jakmip1 Jam3 Jhy Jun Junb Kalrn Kat2a Kat6b Katna1 Katnb1 Katnip Kcna1 Kcnj6 Kcnq2 Kcnq3 Kctd13 Kdm4b Kdm6a Kif14 Kif1b Kif20b Kif2a
Kif3b Kif4 Kif6 Kifbp Kirrel2 Kirrel3 Kiss1r Kit Kl Klf7 Klk8 Kmt2d Kptn L1cam Lamc1 Lats1 Lbr Ldlr Lef1 Lemd2 Lep Lgi1 Lhx1 Lhx2 Lhx3
Lhx4 Lhx5 Lhx6 Lhx8 Lias Lig4 Limk1 Lipt2 Llgl1 Lmnb1 Lmnb2 Lmo4 Lmx1a Lmx1b Lnx1 Lrfn2 Lrp1 Lrp2 Lrp6 Lrp8 Lrrc4b Lrrc56 Lrrk2 Lrrtm1 Lrrtm4
Lynx1 Lyst Lztfl1 Magee2 Magoh Man2b1 Man2c1 Manba Manf Maoa Map1b Map2 Map3k12 Mapk8ip3 Mapt Marchf7 Marcks Marcksl1 Mark2 Marveld1 Mast1 Matcap1 Maz Mbd1 Mbd5
Mboat7 Mbp Mcidas Mcph1 Mdh2 Mdk Mdm4 Mecom Mecp2 Med1 Men1 Mical1 Mid1 Minpp1 Mir124a-1 Mir124a-1hg Mir199a-2 Mir592 Mkks Mks1 Mlst8 Morc2a Mrpl3 Msi1 Msx1
Mt3 Mtf1 Mtor Mvp Mybphl Mycbp2 Mycn Myh10 Myo9a Myt1l Naa10 Naglu Napa Nbea Ncald Ncam1 Ncam2 Ncaph2 Ncoa6 Ncoa7 Ncor1 Ncor2 Nde1 Ndel1 Ndn
Ndst1 Ndufaf8 Ndufb5 Ndufs4 Nedd9 Nefl Nek1 Neurod1 Neurog2 Nfia Nfib Nfix Ngf Nhlrc1 Nipbl Nkx2-1 Nme7 Nmnat2 Nodal Nog Nos2 Nos3 Nosip Npas3 Npat
Npc1 Npm1 Npy1r Npy2r Nr2e1 Nr2f1 Nr4a2 Nr4a3 Nr5a1 Nr6a1 Nrdc Nrp1 Nrp2 Nsdhl Nsmce2 Nsmf Nsun2 Nsun5 Ntn1 Ntrk2 Numb Ocln Odad3 Olfm1 Olig1
Olig3 Omp Opa1 Ophn1 Opn4 Or10a4 Or51e2 Or55b10 Or8a1b Otc Otp Otx1 Otx2 Ovol2 Pacsin1 Pafah1b1 Pah Pak1ip1 Pantr2 Pard3 Park7 Patz1 Pax2 Pax3 Pax6
Pax8 Pcdh10 Pcdh19 Pcdh9 Pcgf1 Pcmt1 Pcnp Pcnt Pcp4 Pcsk6 Pdcd6ip Pde11a Pdhb Pdpk1 Pdzd8 Pdzk1 Peg3 Pex11b Pex13 Pex2 Pex5 Pex7 Pfdn1 Pfdn5 Pfn2
Pgap1 Phf21b Phf6 Phf8 Phgdh Pianp Pibf1 Pign Pigq Pik3r2 Pik3r4 Pink1 Pirb Pitx1 Pitx2 Pitx3 Pkd1 Pkmyt1 Pla2g6 Plaa Plaur Plcb1 Plp1 Plxna2 Plxna3
Plxna4 Plxnb2 Pogz Polb Pomgnt1 Pomgnt2 Pomk Pou1f1 Pou3f1 Pou3f2 Pou3f3 Pou4f1 Ppard Ppargc1a Ppil1 Ppm1l Ppp1r35 Ppp1r9b Ppp3ca Ppp4c Ppt1 Ppt2 Pqbp1 Prdm15 Prdm8
Prickle1 Prkab1 Prkn Prl Prnp Prok2 Prokr2 Prop1 Pros1 Prrc2b Prrt2 Prx Psap Psen1 Psph Ptbp2 Ptch1 Pten Pthlh Ptma Ptpn6 Ptpn9 Ptpra Ptprs Pura
Pycr2 Qki Qprt Rab10 Rab18 Rab39b Rad9a Rad9b Rala Ranbp1 Rasa3 Rax Rb1 Rbfox3 Rdh10 Reep1 Reln Rem2 Rere Rest Rexo1 Rfx4 Rgs2 Rims1 Rnd3
Rnf19a Robo1 Robo2 Rogdi Rora Rpgrip1l Rpl38 Rps7 Rsph9 Rtp1 Rxrg Rybp S1pr1 Sall1 Sardh Sass6 Scg5 Scn1a Scrib Scube1 Sdccag8 Sec23a Sema3a Sema3f Sema6a
Sema6b Sema7a Serac1 Serp1 Setd2 Setd5 Sf3b4 Sh2d3c Sh3kbp1 Sh3pxd2a Shank1 Shank3 Shh Shisa2 Shtn1 Sim1 Six1 Six3 Six6 Ski Slc12a6 Slc17a5 Slc17a6 Slc1a2 Slc1a4
Slc20a2 Slc25a1 Slc25a12 Slc25a20 Slc2a8 Slc30a3 Slc30a9 Slc33a1 Slc35b4 Slc38a8 Slc39a4 Slc40a1 Slc6a3 Slc6a4 Slc6a8 Slc9a6 Slitrk4 Slitrk5 Slx1b Slx4 Smad2 Smad5 Smarca1 Smarcb1 Smarcc1
Smg9 Smpd1 Smpd3 Snap25 Snx3 Socs7 Sod2 Sorcs2 Sox1 Sox10 Sox11 Sox2 Sox3 Sp4 Sp9 Spag17 Spag6l Spef2 Spg11 Spn Spock3 Spp1 Spta1 Sptan1 Sptb
Sptbn4 Srrm4 Ss18l1 Ssbp3 Sspo Ssr2 St8sia2 Stam Stambp Steep1 Ston2 Stxbp3 Sufu Susd4 Suz12 Svbp Syn1 Syngap1 Synpo Sytl4 Tafa2 Tafa5 Tal2 Taok1 Taok2
Tardbp Tbc1d7 Tbr1 Tbx19 Tbx20 Tbx6 Tcf20 Tcf4 Tcf7l1 Tcf7l2 Tcof1 Tctn1 Tdg Tdo2 Tenm2 Tent5c Tert Tet1 Tfap2a Tfap2e Tfg Tgds Tgif1 Thap11 Thoc2
Thoc6 Thra Thrb Tiam1 Tiprl Tlcd3b Tle5 Tlr3 Tmem108 Tmem138 Tmem151b Tmem161b Tmem67 Tmem94 Tnf Tnnc1 Tnr Togaram1 Top2b Tor1a Tph2 Tpst2 Tpx2 Traf6 Trappc9
Trh Trib2 Trim45 Trim67 Trim71 Trim9 Trio Trip6 Trp53bp2 Trp73 Trpc2 Tshr Tshz1 Tsku Tspan7 Ttc21b Ttl Ttll1 Tub Tuba1a Tubb2a Tubb2b Tubb3 Tubg1 Tulp3
Ubb Ube3a Ube3b Uchl5 Ucp2 Ulk4 Uqcc3 Urm1 Usb1 Usp14 Usp18 Usp22 Vac14 Vangl2 Vax1 Vcp Vegfa Vmn1r49 Vps13a Vps29 Vps35 Wasf1 Wdfy3 Wdr11 Wdr62
Wls Wnt1 Wnt4 Wwox Xpnpep1 Xpo4 Xrcc2 Xrcc4 Xrcc6 Ythdf1 Ywhae Ywhaz Zbtb18 Zbtb20 Zc3h14 Zdhhc13 Zdhhc17 Zdhhc5 Zdhhc7 Zdhhc9 Zeb1 Zfp423 Zfp503 Zfp521 Zfp597
Zg16 Zic2 Zic3 Zic5 Zmym2 Zmynd10 Zmynd11 Zranb1 Zswim6

Gene set: MP_ABNORMAL_FOREBRAIN_MORPHOLOGY
any structural anomaly of the anterior of the three primary divisions of the developing chordate brain or the corresponding part of the adult brain (in vertebrates, includes especially the cerebral hemispheres, the thalamus, and the hypothalamus and especially in higher vertebrates is the main control center for sensory and associative information processing, visceral functions, and voluntary motor functions)
Exact source: MP:0000783
